GO term: structural constituent of nuclear pore
Species: Sus scrofa
Database: Gene Ontology annotations
Description: The action of a molecule that contributes to the structural integrity of the nuclear pore complex, a protein-lined channel in the nuclear envelope that allows the transfer of macromolecules.
Identifier: GO:0017056
Synonyms: nucleocytoplasmic transporter activity
Parent terms: is a structural molecule activity
Aspect: molecular function
Evidence codes: IBA biological aspect of ancestor; IEA electronic annotation

Genes annotated directly (2):
- NUP153 (nucleoporin 153): enables, IBA; IEA
- NUP214 (nucleoporin 214): enables, IBA; IEA

Genes annotated directly: enables, IEA; IBA (9):
NUP62, NUP133, NUP93, NUP188, NUP35, NUP98, NUP155, LOC102159943, NUP107

Genes annotated directly: enables, IEA (4):
- NUP62CL (nucleoporin 62 C-terminal like)
- NDC1 (NDC1 transmembrane nucleoporin)
- NUTF2 (nuclear transport factor 2)
- NUP88 (nucleoporin 88)

Genes annotated directly: enables, IBA (12):
- A0A8W4F7V8
- A0A8W4FF30
- A0A8W4FJ50
- A0A8W4FRL2
- F1SRM6
- LOC110258677
- NPAP1 (nuclear pore associated protein 1)
- NUP160 (nucleoporin 160)
- NUP205 (nucleoporin 205)
- NUP85 (nucleoporin 85)
- POM121C (POM121 transmembrane nucleoporin C)
- TPR (translocated promoter region, nuclear basket protein)
